Organism: Caenorhabditis elegans
Source: WormBase anatomy annotations

Genes expressed here (6):
- egl-18 (Putative transcription factor egl-18): WBPaper00004833
- hcp-3 (Histone H3-like centromeric protein hcp-3): uncertain, WBPaper00005281
- pes-1 (Forkhead box protein pes-1): WBPaper00001926
- elt-6 (Transcription factor elt-6): WBPaper00040986; WBPaper00004833
- ten-1 (EGF-like domain-containing protein;Teneurin-1;Tox-GHH domain-containing protein): WBPaper00025239
- hlh-2 (Helix-loop-helix protein hlh-2): WBPaper00002826

Genes expressed here: WBPaper00040986 (33):
- pbrm-1 (Bromo domain-containing protein;HMG box domain-containing protein)
- sma-9 (Transcription factor sma-9)
- eor-1 (C2H2-type domain-containing protein;Zinc finger protein)
- ceh-36 (Homeobox protein ceh-36)
- die-1 (C2H2-type domain-containing protein)
- cdc-5L (Cell division cycle 5-like protein)
- sdz-28 (BTB domain-containing protein)
- cnd-1 (Neurogenic differentiation factor 1)
- saeg-2 (Suppressor of activated egl-4 protein 2)
- dsl-1 (Delta-like protein dsl-1)
- ceh-27 (Homeobox domain-containing protein)
- nhr-49 (NR LBD domain-containing protein;Nuclear hormone receptor family member nhr-49)
- ceh-6 (Homeobox protein ceh-6)
- ceh-21 (Homeobox protein ceh-21)
- T22C8.3 (C2H2-type domain-containing protein)
- swsn-7 (ARID domain-containing protein;SWI/SNF chromatin remodeling complex subunit swsn-7)
- zip-8 (bZIP transcription factor 8)
- sdz-38 (C2H2-type domain-containing protein)
- tbx-11 (Putative T-box protein 11)
- lin-26 (Transcription factor lin-26)
- C50F7.5 (Basic proline-rich protein)
- moe-3 (CCCH-type zinc finger protein moe-3)
- unc-130 (Forkhead box protein unc-130)
- C25D7.10 (TPT domain-containing protein)
- hmg-1.2 (High mobility group protein 1.2)
- sup-37 (C2H2-type domain-containing protein)
- nfyb-1 (Nuclear transcription factor Y subunit nfyb-1)
- myrf-2 (Myelin regulatory factor homolog 2, N-terminal)
- dpl-1 (Transcription factor dpl-1)
- fkh-4 (Forkhead box protein fkh-4)
- ceh-41 (Homeobox domain-containing protein)
- dhhc-10 (Palmitoyltransferase)
- nhr-67 (Nuclear hormone receptor family member nhr-67)

Structure: ABprpappa
embryonic cell
Identifier: WBbt:0006088
Parent terms: is a embryonic cell
